MP:0001680 abnormal mesoderm development
Mus musculus, Enrichr library MGI Mammalian Phenotype 2017

Set type: genes associated with a phenotype

Genes (54):
Acvr1, Afdn, Amn, Aph1a, Bmp4, Chd1, Chrd, Crb2, Cripto, Ctnnb1, Dad1, Drap1, Ecsit, Epb41l5, Exoc4, Fgf8, Fgfr1, Fn1, Gdf3, Hand1, Kat2a, Kif3a, Mesp1, Mesp2, Mtch2,
Nckap1, Nr5a2, Palb2, Pitx2, Poglut1, Prkci, Ptk2, Rangap1, Rdh10, Rnf2, Slc31a1, Smad1, Smad4, Smad5, Snai1, Supt20, Tbx6, Tfap2c, THUMPD3-AS1, Tln1, Tpt1, Trim33, Tsix, Ugdh, Uhrf1,
Vcl, Wasl, Wnt3a, Zic3
